Kinase: STRADB (STE20 related adaptor beta)
Species: Homo sapiens
Database: KEA3, mentha library
Content: binding partners from mentha

Interacting proteins (16):
CAB39 CCT2 CCT3 CCT6B CCT7 ELAVL1 GRB2 MAP3K7 NBEA NEB PIP4K2A RPS6KA2 RPS6KA3 STK11 TRAF6 XIAP
